# hsa-miR-4289

Organism: Homo sapiens
Source: Harmonizome dataset TargetScan Predicted Conserved microRNA Targets
Set type: microRNA
Association: target gene-microRNA associations predicted using conserved miRNA seed sequences
Measurement: association by computational motif search

Genes (210):
MLEC, USP15, KLHDC8A, ARFGEF2, TENM4, ANXA7, ATP2C2, AMELY, PATE1, ZNF527, SDHAF3, HSD17B11, UBAP1, TBL1XR1, MAP3K2, ADO, MAP3K1, BOLL, DNAJA4, CLLU1, CNIH3, EGLN3, LRP2, TNPO2, HNRNPF,
ASF1A, UBE2V2, INTS2, LIMS2, KIF11, PLCL1, BZW1, PLXNC1, FBXO21, C22orf23, SH3BP5L, PCARE, ADGRG2, ANKRD11, ENC1, SEMA4G, GABRB2, INSIG2, CDC42SE2, KCNIP2, ABAT, PCDH18, TMEM263, KCND2, RUNX1T1,
PTPRR, IRS2, SOCS6, SPTY2D1, C3orf70, BCL11B, GRIA2, EBF3, TMEM68, SLC12A2, RIMBP2, BACH2, CELF1, ADGRB3, XPR1, HUWE1, GLIS3, GLCE, TLK2, MOSPD1, MPHOSPH8, SLC24A1, CRACDL, SALL1, GNB4,
SMARCA2, ELAVL1, JOSD1, THOC2, MYH10, PRKX, ADAM10, PBX1, TPM3, WDR44, PPP1R13B, NSD2, SOST, CAMK2G, PKIA, SNTB2, DCUN1D1, GDAP1, ITPR2, CHL1, LIN28A, VTA1, ID1, PRKCE, CNNM4,
GABPA, RPRD2, TIMP3, CYFIP2, MYT1, TMEM184A, FOXP2, SHISA9, FAM120A, EXTL3, ANKRD52, ZC3H4, SGIP1, CLCN5, CHD7, INSIG1, DROSHA, NEDD4L, RPTOR, RET, ARHGAP44, SPARCL1, KCTD7, KCNK15, RTCA,
ZNF704, NEUROG2, ULK2, CCDC178, CACNA1B, CREB5, MINAR1, RORA, DNAJA2, SHTN1, TSHZ3, CDC42BPA, TMEM229B, PLAG1, POU2F2, FOXO1, SV2B, CEP350, PRDM1, QSER1, PALM2AKAP2, SPIN1, PIK3R1, FRK, RGL1,
CADM2, NPEPPS, UBE2Q1, SLC15A2, PRTG, PLP1, VAX1, GFOD1, VMA21, PODNL1, EPHB2, FLRT2, CTBP1, XIAP, ADGRL2, SNX11, GAS2L1, MEIS1, LASP1, ANKFY1, NOVA1, UBN1, FRMD6, TBC1D30, ADAMTS3,
EDARADD, MAF, PHIP, VANGL1, BCL11A, GFPT1, SBNO1, CD59, TNPO1, THRB, FOXN3, TLK1, KIAA1549L, MLLT6, SOX12, ARFGEF3, SH3TC2, ENAH, CCNT2, USP47, SLC35D1, LRRC55, MMP16, IRF2BP2, GNAI3,
CREBZF, MYT1L, DOK6, ANTXR2, STN1, NFIB, CBX5, RRP15, RBMS3, CNOT6L

Link: http://www.targetscan.org/cgi-bin/targetscan/vert_70/targetscan.cgi?mirg=hsa-miR-4289
